# esophagus

Organism: Homo sapiens
Source: Harmonizome dataset GTEx Tissue Gene Expression Profiles
Set type: tissue
Association: gene-tissue associations by differential expression of gene across tissues
Measurement: gene expression by RNA-seq

A muscular tube that in humans is about nine inches (23 centimeters) long and passes from the pharynx down the neck between the trachea and the spinal column and behind the left bronchus where it pierces the diaphragm slightly to the left of the middle line and joins the cardiac end of the stomach. (BRENDA Tissue and Enzyme Source Ontology, BTO_0000959)

High expression (657):
PRH2, RMND5B, FALEC, CAPN14, NKX6-1, IL36A, KRT24, NLRX1, TGM3, S1PR3, CSTB, S100A7A, SPRR2E, FBXO30, ADH7, DYNAP, ECM1, PABPC1P13, KRT78, CYP4F29P, CYP4F35P, ERO1A, SLC9B1P4, RHOT1P1, ARSB,
OTOP3, TXN, LYPD2, GBP6, CAPNS1P1, RAB10, NAA20, GRPEL2, SNX18P26, FNDC3CP, S100A16, KRT4, MC5R, HOXA4, VSIG10L, CYSRT1, TGM1, KRT6B, MIR5188, KLK13, RABGGTA, UGT1A7, LCN1, TICAM1, ANKRD20A5P,
PRSS27, HNRNPKP1, RANBP9, TTC9, N4BP3, CNTNAP3, DGKG, PADI1, THOC3, KRT8P18, ACOX3, IGFL1, GPR78, TMPRSS11B, EPGN, S100A2, CLCA3P, GIPC1, LINC00163, RNF222, TTLL12, KRT13, CIMAP2, ZNF812P, ALDH3A1,
SPRR2A, ZBTB7A, ZNF426, SCEL, IL1A, LY6D, MUC21, ENSAP2, CRNN, SPRR2B, NTN1, FTLP10, PPP4R1, RAET1L, SPRR2C, GSTP1, CHMP3, RNASE7, TICRR, TXNDC17, WLS, DEFB4A, CCAT1, CSTA, CYSLTR1,
TUBA1C, ANXA1, SLURP1, DUSP5, SNX18P13, THOC7, NECTIN1, TAF15, KRT16P3, CYP4F34P, PPL, NIBAN2, ANKRD20A9P, COL4A6, SPRR2D, CFAP20DC, TTC23, RHOD, ABCC1, TPRXL, TPBG, ANKRD20A11P, PLEKHM1, CRCT1, PAX9,
YOD1, MUC22, TNFSF18, SLC7A1, KRT6C, KRT3, A2ML1, NMU, CNTNAP3B, DAAM2, GRPEL2P2, CST5, FAM25A, GID8, ZNF185, BTF3P7, ABCB10P4, RHCG, SACK1A, MIR937, ESPL1, CSTF2, MIR23B, RGMB, GADL1,
IL1RN, PGM2, ENDOU, EPHA2, USP6NL, S100A8, ARK2N, KCNF1, SH3GL1, IL12A, CALML3, CNFN, GABRA5, BPIFB2, KRTAP3-2, DMRTA2, ANKRD20A18P, VPS4B, KRT5, AGL, BARX1, MROH6, RHOT1P2, SPRR3, PRR4,
TRIP10, STATH, GNG12-AS1, CAPN1, CADPS2, ZFYVE9P2, ODF4, SACK1D, MEAK7, DIO2-AS1, VN1R21P, GDPD3, SPINK5, DSG3, SPTLC1P5, PRDX1, YWHAZ, SLK, TMPRSS11BNL, KLK12, LIPF, EPHA7, CLCA2, HLF, SMCO2,
DEFB4B, MAL, FOXF2, SOX15, MAGEB17, ALDH3B2, EMP1, ANKS1A, CBLIF, TMEM79, GJB5, FAM135A, GRHL3, KRT6A, PARD3, PHB1P11, SIM2, CCDC124, IL36RN, HSPB1, TMPRSS11F, TMPRSS11GP, OTUB2, PGD, TDRG1,
MIR941-1, LHCGR, KRT16P1, USH1G, NCCRP1, ZNRF1, ENSA, SLC7A5, KLK8, MPP7, HSPD1P3, SPRR1A, DHRS1, CALML3-AS1, LINC00330, PDCL2, FAM25EP, TMEM40, KLK10, RAET1E, CRABP2, AMOTL1, CCDC190, MAGEA11, DAAM1,
SPINK7, CST9, TMOD3, IL36B, MC4R, GPR157, EHD3, SYDE2, GLTP, HMGN2P23, CRYBG2, CLCA4, UBE2G1, SPRR2F, TPRG1-AS2, TUBB6, FABP5P7, LGALS7, BRD7, PI3, TNPO1P2, TMPRSS11E, PRR27, OTOP1, ATP12A,
SREK1IP1, PYM1, STK35, SLC9B1P1, SACK1C, MXI1, MSGN1, LYNX1, CCT7P1, OFD1P10Y, S100A7, IPPK, CLTB, ACTBP11, RAB5B, SFN, RIMS1, MXD1, EPHX3, LINC00443, GJB2, SRXN1, DHX35, EPHA1, SMAGP,
TTC22, ZBTB5, SACK1G, ZDHHC13, INCENP, GRPR, S100A14, RPL7P36, TWF1, POLR2MP1, SERPINB13, KPRP, GKN1, MRGPRX3, SEMA4B, YWHAZP3, TENT5B, SCUBE1, RAB5IF, SLC25A23, DSTN, KRT16, LYPD3, HCG21, SERPINB2,
FABP5P11, BTC, WDR44, EML1, RNF216-IT1, KIAA0753, SLC27A4, NKIRAS2, AARD, SFTA2, MAB21L4, TRNP1, SCRIB, WASF2, MUCL3, SLC13A4, SERPINB1, ATL2, RASD2, HORMAD1, RPS12P26, ADCY5, GJB6, SAMD9, MIR27B,
VPS37B, CERS3, MALL, FABP5, DARS1, ARHGAP10, JUP, NECAB1, COL4A5, MTF1, SACK1H, CCKAR, NPEPPS, SMC4, SNORA18, BPIFB6, PADI3, OXSR1, PITX1, SERPINB3, TBX6, IL20RB, NCKAP1, PA2G4, NBN,
FABP12, INPP1, BMAL2, BNIPL, KRT32, RNF126P1, PSMC1P10, CLDN17, LINC00561, LINC00391, TP53AIP1, MUC7, KRT43P, RCOR1, ATG9B, LINC00928, EIF5A, DSC2, GJB3, CSNK1A1, OR7E94P, PGA3, NCK2, SRD5A1, RGMA,
RARG, SERPINB11, GNA15, SULT2B1, GPM6A, KRT15, CAPNS2, CLIC3, FAM25HP, SOWAHC, LSM11, TRPC6, PLEKHN1, SYNM, IL36G, OLIG3, GPSM2, LAMB4, PKP1, HTR3B, GAB1, STN1, RLIG1, CYP2E1, HROB,
FGFBP1, KLK7, FNBP1, NT5DC3, ACTR1A, POLR2J3, RAP1A, HDAC9, TMEM250, CBR3, SLC9B1P2, PGLYRP3, EPIST, C6orf58, KCNK7, TEX101, LINC00615, NKX2-8, KRTAP4-8, RHOT1P3, MAL2, OTOP2, LINC00556, ZDHHC5, GBP1P1,
TMPRSS11A, ACTBP1, LINC01551, ACER1, KCNJ6-AS1, RIPK4, EPS8L1, CSTL1, ZNF106, PITPNB, SLC9B1P3, RAB38, LINC00578, ALOX12, ZNF365, PLD2, RPL6P30, TRPC5, ZNF750, PCDHAC2, CNOT1, RAET1G, DCTN2, LRP10, ANKRD27,
FAM124A, S100A9, CEACAM5, ARF6, PYGB, MAST4, OR7E62P, ST13P20, FLG, HEPHL1, BICD2, NOP16, WWTR1, KRT16P5, CEACAM7, ANO7L1, IL20RB-AS1, PDCL3, PHACTR4, RSPO3, TMC1, FAT2, MIR143, AQP3, FOXN1,
CARD18, GSDMC, LINC01559, PAQR3, LINC00958, EIF6, TP53INP2, RAB4A, ARMC9, ULBP2, ARGLU1-DT, SGMS2, HCG22, ZNF562, GID4, ETF1, LGALS7B, KRT33A, VDAC2, MFN2, C19orf33, IL22, SLC2A4, SLC6A10P, ADARB1,
CTBP2P8, VIM2P, RNF223, DENND2C, FMO9P, CHD5, TRIM16L, TRIM29, TMPRSS11D, ABCB10P1, FOXG1, EVPL, SACK1A-AS1, TOX2, MYL6, PRPF38AP2, ACP3, UBE2Q2P2, S100A11, ABTB3, SERAC1, MPZL2, KLHL10, PERP, EIF4H,
DOCK9-DT, KLK6, GRHL1, MIR3164, LCE3A, PALLD, ARLN, DSC3, PITPNM3, NPM1P31, RPS4XP22, TPRG1, HERC2P4, HMCN1, OTOGL, FGL2, SERPINB4, SPNS2, MRPS10, DNAH11, LINC00702, LINC00536, RTP1, WFDC5, TBX5-AS1,
C6orf132, C4orf17, EIF5AL1, PGAM1, IL19, RAPGEFL1, RDH14, STIM1, NF1P3, NHLH2, BLZF1, INPP5A, SLC61A1, ANXA8, ELOVL1, SPRR1B, LNX1, PPP1CB, DLEU1, MIR4687, BACE2-IT1, FAM25G, INO80C, GPR37, PTK6,
PCDH9, MKRN3, WFDC12, SLC6A11, SERPINB5, EREG, LPO, DTX2, PLEKHO1, PPP1R12A, SCGB1A1, SCARNA16, RHOV, PPIAP28, ARHGEF26, TALDO1, CRISP3, SETP11, PLA2G2C, BNC1, IFFO2, B3GNT8, ADGRF4, KRT16P2, HERC6,
SOX21, FAM25C, ANXA8L1, CRYBG1, CAPNS1, RBPMS, S100A10, BARX2, UPK3B, BRD7P5, MIR203A, TUBB4B, HERC2P8, GPR87, IL17F, NIPAL1, MREG, HSPA2, ADH5, ZHX3, FBXW10B, VIP, MYEOV, CDH23, UBE4B,
DAPL1, CALD1, PCDH9-AS1, IGF2BP3, TMEM154, ARL4D, RGS2

Low expression (122):
CT45A6, PLCL2, PLCL2-AS1, USP17L12, H2BC15, SLC16A10, CNDP1, KLHL32, IGSF23, THAP12P5, P4HA1, THNSL1, APOC1, SLC45A2, LARGE-AS1, ASB15, HERPUD1, RSAD1, LINC00880, ABHD18, FAM194C, OSTN, SLC6A12, EEF1GP1, ZDHHC2,
CDNF, NEU3, C19orf38, PSAP, ETFBKMT, C14orf180, DNAAF4-CCPG1, SPATA9, PHTF1, SPATA13, IGFN1, HSP90AB2P, SLC22A4, DNAJB9, TMED1, CALCB, KIAA0319L, AVP, HAMP, RNU2-2, TMT1B, OCSTAMP, TPPP2, RASD1, SARAF,
HSP90B1, C11orf65, IGLL1, LINC00971, SLC39A8, ZNF697, MARCKSL1, MAP10, ZMYND12, DNAJC5B, FNDC3B, SLC32A1, LRRN4, DENND5B, PF4, SPATA31E3P, GPRC5C, C5orf15, MRPS18CP6, OACYLP, IGBP1P1, NLRP14, PON1, MIR761, PXYLP1,
ANO3, REEP5, RGPD4, CCDC170, EPOR, VOPP1, SLC17A8, INSIG2, ATP13A3-DT, DNAI1, MAGED1, RPL34-DT, TNFRSF10C, TXNDC12, PDE11A, SLC1A2, NLRC4, BRI3, GALC, PGK1P2, PIP5K1B, RPL32P26, MINPP1, CA5A, DHRS7,
CNBD2, P2RX4, TCEANC, SAMD3, SCCPDH, PGPEP1, FAM13A, KLHL8, SIL1, TTC39DP, ACTR3B, LINC01590, INHBC, APMAP, TMEM263, FNDC3A, TXNDC11, ZDHHC19, OLIG2, THEM4, SLC35B1, MICU1
